Organism: Mus musculus
Source: Gene Ontology annotations
Aspect: biological process
Evidence codes: IMP mutant phenotype; ISO sequence orthology

Genes annotated directly (2):
- Ffar4 (free fatty acid receptor 4): involved in, IMP PMID:24663807
- Irs1 (insulin receptor substrate 1): involved in, ISO

GO term: negative regulation of somatostatin secretion
Any process that decreases the rate, frequency, extent of the regulated release of somatostatin from secretory granules in the D cells of the pancreas.
Identifier: GO:0090275
Parent terms: is a regulation of somatostatin secretion; is a negative regulation of peptide hormone secretion
Regulates: negatively regulates somatostatin secretion
